Gene list: GOBP_POSITIVE_REGULATION_OF_SYSTEMIC_ARTERIAL_BLOOD_PRESSURE
Species: Homo sapiens
Database: MSigDB 2026.2.Hs, GO biological process
Description: positive regulation of systemic arterial blood pressure
Exact source: GO:0003084

Members (14):
ACE ADORA1 AVP AVPR1A AVPR2 CYBA CYP11B2 ENG HSD11B2 NMU NR2F2 PTPN1 RARRES2 SPX
